GO term: trehalose-phosphatase activity
Species: Candida albicans SC5314
Database: Gene Ontology annotations
Description: Catalysis of the reaction: alpha,alpha-trehalose 6-phosphate + H2O = alpha,alpha-trehalose + phosphate.
Identifier: GO:0004805
Synonyms: trehalose phosphatase activity
Parent terms: is a sugar-phosphatase activity
Aspect: molecular function
Evidence codes: IBA biological aspect of ancestor; IMP mutant phenotype

Genes annotated directly (1):
- TPS2 (trehalose-phosphatase): enables, IMP PMID:11895938; IBA
